Transcription factor: MEN1 (menin 1)
Organism: Homo sapiens
Source: TFLink, small- and large-scale evidence (part 1 of 2)

Targets (6040):
KIF13A, EEF1AKMT1, KAT6A, CPSF6, RHBDD3, DEK, SLC39A1, COX19, RASA1, RECQL5, UGP2, PAK2, EEF1AKMT2, GABARAPL2, H2AC6, PRKCH, TMEM177, CAPN14, RAC1, TNIP1, ERC1, SYNGR2, NME4, H2BC17, EML5,
GARS1, FOSL1, SAR1B, UBXN1, CCDC121, MOSPD2, HSP90B1, ZAP70, NCOA2, KIF20B, ADAP2, C11orf68, RBM39, BCL2, IER3, MBD5, HTRA2, SNRNP40, TRIP11, TRNT1, ELF2, TMEM67, IFT54, FBXW11, NR2C2,
MRPS22, LZIC, MED19, ZBTB22, PRDM11, CRLF3, SPAG16, ACTN4, CCDC127, TAOK2, ZNF674, CIZ1, QSOX1, HSPA1A, FBF1, DYNC1LI1, ZNF346, STAT2, SRRD, ZDHHC4, H2BC11, ALG10B, UBA5, PPP2R5A, QNG1,
IPO5, SMIM10L1, UIMC1, TIGD1, ATG7, VOPP1, TIPARP, TFB2M, TUBB6, EMID1, SLFN5, SON, CIRSR, RILP, HNRNPK, ERI3, TMEM102, TEPSIN, NDST2, PTOV1, TBPL1, TGS1, PIAS1, APOL3, MT1X,
MAP1LC3A, LIN9, SLC33A1, ABCB7, CUL7, FANCG, BCL7B, UNKL, FN3KRP, COPZ1, CAPZA2, PIP5K1B, DGKZ, WDR77, LARS2, CEP57, KLC1, CHFR, NBPF15, CRBN, CDK5RAP2, ALOXE3, MARK4, NEIL3, MRPL39,
TCIRG1, GOLPH3, ZNF445, FAM241B, CORO7-PAM16, HECA, SLC12A2, CHD9, TBP, PPP2CA, HPS6, MTHFD2, MRPS5, MED4, USP18, ZCCHC24, H2BC3, FAM117A, ZSWIM4, POLR2F, OS9, DMTF1, COMMD5, MAP1A, SART1,
PLEKHM3, PRMT2IP, TMEM50B, NSD2, ACYP1, XIAP, PYM1, EIF5A2, CDIN1, TUBA1B, CITED2, CLPTM1, MIEN1, TRAM2, AUP1, H2AC18, RPL10A, HSPA8, ASCC2, PKIB, HMGN2, KATNAL2, EEF1AKMT4, SLC38A10, ZNF84,
DVL2, JUND, TST, NAA80, KRR1, DOCK7, FASTKD1, ACAD10, TAP2, ATG2A, AARSD1, NCOR1, ACAA2, MRPL43, GNPTG, PAPOLA, VPS29, EHBP1, UMPS, ARL8B, ZNF581, ARHGAP11B, VASN, FASTK, LATS1,
POLA1, SNAPC4, ZNF620, RAC2, GPSM3, ZBED8, GYPE, GPI, DDX59, ENDOD1, ST6GALNAC6, SERF2, INTS6L, TTPAL, CALR, PSMD11, PKDCC, LARP1, ACSL1, MAN2A2, MOGS, APOO, ZMYM2, GSPT1, MAP3K8,
ZNF436, STX1B, EIF3B, TNIP2, DNAJC28, DHX34, RASSF5, NAA15, HELQ, CCDC24, SPC25, ARF1, DNAJB2, ZNF614, RP9, FZD3, METTL13, PIP4K2A, LRSAM1, ATPSCKMT, SYNRG, TTLL4, SLC9B2, TIPIN, ENSA,
SRSF1, LBHD1, PCGF5, FOXK2, MBD3, MTMR4, USP32, GPCPD1, PLEKHM1, ATP6V0B, CARINH, CDH1, MKRN3, PPIE, GATA1, ATP6V1C1, PRPSAP2, FRS3, ZSCAN21, ZNF655, NFS1, NR3C1, ZNF134, ZNF100, NCBP2,
HEXIM1, S100PBP, DDX27, TTC13, TTC32, CA13, PFKFB2, MCUB, NPM1, CBX4, MITF, NDUFS8, NEDD4L, KMT5C, CYCS, POLR2D, NDUFA2, NEK9, MAP3K14, ARRDC3, MYO18A, PARP11, RCE1, MASTL, KDM5A,
GPHN, ZNF680, PER1, LTB4R, TCF19, B9D1, CARD19, ZSWIM7, PPARGC1B, SLC22A5, MDH1, PRKX, SGMS1, SDHAF2, DDX17, TM2D1, GAN, ZNF714, UBE2V1, PSME2, DNAJC2, FBXO30, STXBP5, NEK4, CCDC7,
IRGQ, UBE3A, DIAPH1, EIF4G3, CHERP, PHF7, CLNS1A, SMC5, RPS28, YIPF7, GFM2, ERCC8, NSDHL, C1QTNF6, TUBA4A, ITPR1, PEX16, ISY1, ZNF740, CFL1, TMEM248, PYGO2, GFOD2, ALG1, ZNF425,
CEP83, SNIP1, ATF7-NPFF, SCNM1, VKORC1L1, CRCP, MTG2, ERGIC3, PRADC1, HAGH, CCNL2, TVP23B, NAV2, MRPS11, ZFP69, ATP13A4, HERPUD2, CENPC, SYCE3, TM9SF1, CNPPD1, STRIP1, MYNN, IRF9, MRPS23,
CARM1, PIERCE1, ACSL4, DUSP7, PROSER2, RAB4B, MRPL33, NECAP1, TLCD3B, TBC1D13, SUCLG1, RIOK1, SLU7, PDPK1, POLD3, ANKRD49, DPP7, TGFB1, PLEKHF2, ZNF468, RAP2C, GOLGB1, RNF6, GABARAP, PJA2,
ATG16L1, RPS21, TRIM65, DRC9, CEP135, STAM2, ZNF692, RWDD1, STIP1, RPL18, IL12RB2, TMEM45A, SLC10A3, TGFBR1, USP25, ULBP1, GTPBP10, EXOC4, MVD, DDHD2, GMPPA, PMS2, FAM50B, RPL12, METTL2A,
SPEF2, NBPF26, AMOTL1, ZFP36L1, FAR1, DHRS13, ENO2, COG8, RMC1, RCOR1, SERGEF, DERL3, PRXL2B, CHAF1B, FOXN2, ANKH, XAF1, TLCD2, BTK, KIFC2, NEURL1B, ATP6V0E1, NUP58, GLA, ACOT8,
C2CD5, RNF139, UPP2, CCDC66, PPP6R1, CNIH2, DCAF17, PARN, ARFGAP3, UCKL1, NIPSNAP3B, ZNF322, DPP8, GOSR2, SLC3A2, SLC25A36, APIP, ZNF343, RGMB, B3GAT3, TEF, MAGT1, ANKRD35, SDE2, OAS3,
MDP1, CTNNBL1, HENMT1, NOB1, ZNF398, NIP7, NUS1, DMWD, SERPINB1, SHARPIN, EAPP, NSMCE3, RAD51D, SPRY2, TMEM9B, ORC3, SUCO, SIKE1, MAP2K7, SUDS3, CEPT1, SGK1, SF3B1, ZNF66, CSTF2,
RMDN1, PINX1, SAP30L, GZF1, PRXL2A, HP1BP3, PLEKHA5, HIRA, DNAI7, DTWD2, MFSD6, SMIM8, TPM1, CD3G, BDH1, ZNF879, GOLGA7, SLC40A1, ATAD3B, TINF2, EMC8, TASOR, TOMM5, TMED5, NOC2L,
DPYSL2, SLC10A7, FOXO4, TMEM268, PROK2, P4HTM, MALSU1, FUNDC1, RNGTT, VDAC2, PIPOX, ATP6V0C, WDHD1, RFC5, PARVG, COPS5, MRPL16, ANKRD13D, TTC19, ZNF766, FBXO48, H2AC12, KLF14, ROCK2, CASP9,
GNL2, USP53, ARID2, SFMBT1, KIAA0513, SNAI1, DGKH, FAM193A, TPRG1L, CTDSP1, POFUT2, TSNAX, YJU2B, MAN2C1, HILPDA, PAAF1, ATR, RPLP0, PRR4, GTF2F2, BZW2, PPAT, ZNF677, TJP2, GRK5,
ARIH1, PFDN4, TAOK1, RFNG, GIPC2, NAPG, UQCC6, CPSF4, DOLK, RPL26, STMN1, NFKB2, DSCC1, SLC39A8, PTK2B, RAD18, KLHL24, GFPT1, GDF9, HSF2BP, BTBD1, GPN3, SPG11, ERI2, WASHC4,
LARP4B, ZNF17, PPP2R2A, FAXDC2, NDUFAF2, ZNF829, GDPD1, PON2, CDK5RAP3, ATP5MK, CERS6, DSN1, SCAF4, TYW1, SPDYC, POLRMT, KNOP1, IQGAP1, CBL, NECTIN1, CEP170, CUL2, DDX39A, UPF1, SLC22A16,
ASXL2, DMTN, PHLPP1, ARAF, CRTAP, SIRT3, ZNF552, PFKFB3, OGDH, UAP1, TZMP1, RGS2, ZNF836, ZNF559, MX1, H2BC4, DCXR, SETDB2, BAZ2A, KPNB1, CEP89, BCAT2, RPP21, BRD3OS, PSMA5,
NOL6, PRKCQ, LCOR, CDR2, ZNF888, ZZEF1, MXD4, CDK9, NKIRAS2, NCEH1, PPP1R15A, TCHP, PIK3CD, RNF217, GNAI2, CISD2, ATP1B2, RNF166, REV1, ZNF598, SLC4A2, RCL1, KPNA2, BOP1, HNRNPM,
PPHLN1, TIFA, H1-5, CPAP, CAPG, YIPF5, LSM8, TMEM68, SMG5, ATOX1, ARL15, MON1A, TEX29, TSPAN3, YBX1, SLC16A6, APOBR, NOC4L, TTC21A, WDR89, KLLN, HERC4, PMM2, LRRC37B, USP49,
EIF2B4, DDX49, PPAN, SLMAP, FKBP3, LPXN, RPS3A, RAB29, TXNL1, CCT8, RPS16, IFNAR2, CHMP4A, MRPS14, FLT3LG, KLHL21, TAF13, PPID, CDCA2, UBA1, BCLAF1, ZNHIT3, CABLES1, ZC3H7B, GOLGA2,
ZFHX2, AGPAT3, ZDHHC3, ZNF177, KBTBD2, MKKS, DHX36, RGP1, NDUFAF3, PSMB1, GLCCI1, ANAPC16, MPPE1, VPS9D1, ICE1, ASIC4, TBL2, CELF3, PLCL2, MFAP3L, MAP3K7CL, HDAC6, ARL14EP, SEC61A2, TAF7,
DBF4, WDR41, NPEPPS, SDHB, KLHL36, PIGB, MINDY2, ZNF212, APOLD1, COMMD3, TUBGCP5, RPS14, CKAP2L, LRIG1, DPY19L3, LRP3, STK25, CTSC, MZF1, KIFC1, TM7SF3, PKIA, CPQ, H3C1, USP33,
MYCBP2, ADARB1, PIK3R2, RAD51C, SGO1, EIF3H, SRSF11, TSC22D2, DLGAP5, TRIOBP, COX6C, TMEM232, KPNA1, CNBP, SLC25A25, CENPF, FIBP, ABL1, RFK, MRPS34, UTP4, BTBD10, ATP2B1, NFIB, ITGAV,
BLTP2, MEF2A, MYO1C, DIS3L2, PGBD4, RNASEK, AAR2, DERPC, ANGEL2, PGAP4, NBPF3, IFT56, ZC3H7A, PELP1, NACA, POLR2E, TMEM218, TAF5L, STK38L, TOPBP1, ZNF43, RCC1, SSU72, TOE1, BCKDHB,
SRSF3, AP4B1, CAPRIN2, AMOT, NME7, MYG1, AP4M1, ENPP3, GSPT2, PTP4A2, MCOLN1, PCSK7, PHACTR2, CILK1, FAM53C, COQ7, MTOR, MICAL2, ATXN1L, PPP1CC, FAAP24, CLCN4, GORASP1, SNRPB, KMT2D,
GUK1, ELMOD2, ZFP14, TOR2A, SP100, TASOR2, USF2, MTMR2, CEP350, AMER1, RALGDS, MAD2L2, ADAT2, ZC3HC1, EID1, NDFIP2, ACTL6A, ABCG2, PRKAG2, CDC26, C1QBP, ACADS, AAAS, RAMAC, GCN1,
ST3GAL2, TP53BP2, SMYD4, JRKL, THTPA, MFN2, SUN2, NXPE3, ARSB, SPSB2, GRIPAP1, USP15, BSCL2, ZNF703, GALE, FBXL5, ITFG2, SUGT1, HNRNPA1, POLR2J, MRPS33, TBC1D14, RAB11FIP2, ERMP1, SMIM1,
STARD4, MRRF, OLFML2B, HACL2, PARS2, POLE4, VAC14, PTPN11, SERPINB8, PLXDC2, TGIF2, HMGCS1, ARFRP1, YME1L1, GRK6, MSTO1, CEP120, IREB2, RPL13, TRIM25, COLGALT1, ZNF236, BBS1, TAOK3, OXCT1,
SERTAD1, CFAP299, ZKSCAN2, PPCS, JADE1, BABAM1, RASL11B, TGM2, PSMD1, ZDHHC13, FBXL12, SOS2, GPN1, WDR13, ARID3B, LTO1, AMD1, CLEC16A, KLHL12, FAM227B, L3MBTL2, SLC39A3, PRDX6, PDIA6, SHBG,
SPTB, DCTN5, CDC6, MSL1, DRAM1, TUFM, WSB1, LOC441493, UQCRQ, AGBL5, ZNF627, CTBP1, DMC1, PPP1R2, RRM2, APOBEC3F, TIGD5, CDK20, MCM6, CHD1, TECPR2, OGA, HSPA5, RAB3IP, MGST3,
PDS5A, C21orf91, TMEM222, CNNM3, RAP1GAP, TRUB1, RBBP6, RPIA, OGFOD3, GNL3L, ZBED11, RASSF1, IRAK2, ARMC1, STIL, ZNF687, LMNTD2, CCNYL1, CCDC88C, ODC1, ARF3, BPNT2, SARM1, IFT140, C6orf89,
POLR3C, CDC42, TICAM2, TOM1L2, SNX17, MTO1, NMRAL1, USP30, RBM8A, ORC4, MGAT5, KNTC1, JMJD7, PGD, SELENOO, CCDC117, RERG, YARS1, MPP1, SDHC, BOD1L1, CARD8, BNIP2, APMAP, ZNF576,
BSG, ODAD4, NXT2, LYAR, PPIL4, CLOCK, EML1, PEPD, UBALD2, RABGEF1, PPP1R11, FIS1, TEX14, NOC3L, ABR, DEPDC1, ACADVL, DHRS12, CCT7, SRXN1, SRPRB, SUSD1, DHX37, HNRNPL, CTSL,
SNAP23, ERICH1, SPCS3, THOC6, ZNF619, PICALM, ITSN2, NAA35, FBH1, ZNF180, ZNF155, CHIC1, LYSET, NCAPH, CBFB, MARF1, TLK1, RASD1, TXNRD2, SFI1, KCTD7, MLEC, KRABD5, ZBTB7B, ABCB10,
NUFIP2, PEX14, NIPBL, QTRT2, POMT1, KRT10-AS1, TTL, APOL4, DHODH, PIP4K2B, ABI1, TMEM208, ATP6V0A1, SLC25A40, JDP2, SIRT1, NAALADL2, IDH1, AKAP10, DYRK1A, CCDC82, ZNF416, HSDL2, XKR6, NCDN,
PCTP, HDLBP, IMPACT, EXOSC8, CFAP210, TUBB, MRPL36, CCNY, ANKRD36C, SNX8, SLC6A8, NXT1, RMND1, AKAP17A, TEX2, UTP6, TDRKH, HNRNPA2B1, RCC2, IL5, MSMP, CHSY1, ZNF781, FPGT, ZNF217,
ZNF746, CDKN1B, HUWE1, HMBS, NBPF19, LENG8, C1orf159, TSG101, EME2, ATAD3A, ANXA5, SERPINB9, DHX8, CMC4, FHOD1, ZNF567, ATN1, PLEKHO1, ADAMTS17, DRC3, C2orf69, MRPS24, ACAA1, PER3, SEC14L4,
CCDC97, RPS19BP1, ATXN3, MRPL12, UGGT1, MPRIP, PLOD1, ZNF221, ART4, RNF19B, SAR1A, EEF1E1, MZT2B, IFT52, PURB, CIRBP, PDCD11, STAM, AKAP8L, EEPD1, ANKHD1, KICS2, VCPIP1, ATG4B, ZBTB35,
LNPEP, CRK, HSPA4, MTHFD2L, EXTL3, MAP4K4, PDCL, LIG1, FTSJ1, UBTF, FNDC3B, CCDC14, ZDHHC2, CUL3, HIBCH, GRB2, FCSK, TRMT61A, PFN2, POLDIP2, HSD17B12, RNF25, ROMO1, PANK4, POLD2,
ZMYM5, WHAMM, FANCD2, PPP1R12A, TERT, SLC25A12, BYSL, PPA2, ZNHIT1, PHF23, KLF2, CFAP57, DENND4B, BBS2, DPM2, CDKN3, HDHD3, EXD2, CDK13, ZFP90, MSMO1, CA1, TCF3, IRF4, FBXL6,
COMMD1, FDFT1, PIGQ, LRFN4, NEK2, ZNF609, MAP2K2, MDFIC, HASPIN, TAS2R14, MGAT1, ASPH, SGO2, CALM3, RBM34, ZNF48, ADIPOR1, RABGGTB, ARMC5, CCDC88B, SPNS1, TIA1, LRRC37A3, FOXP1, HSD17B6,
SLC25A4, MTCH1, SLC38A12, NHLRC1, IL15, CCDC134, NDUFA10, RNF44, UBE2K, ABCD4, VHL, AGK, ZNF564, GNB1, PTEN, CHST12, SLCO4C1, POP7, ATP5MJ, SGTA, FAM89B, ESD, SQSTM1, C6orf62, RBM23,
PMP22, CYBRD1, CD68, RIPK1, KHDRBS1, TMED9, RPS9, PEX11G, GARRE1, PIK3CA, PRKAA1, IRAK1, SAMD8, MRPS35, DNLZ, DDIAS, AHDC1, ZNF142, RWDD3, TRIM28, CHN2, MAP3K13, SUMO1, ZCWPW1, PTGES3L,
SRM, ULK1, MATN1, MYSM1, SPMIP4, ARIH2, PXMP2, KIN, CD55, USP51, SYVN1, ZNF772, MRPL20, ZMYND19, SPTAN1, AMBRA1, TOR1B, UNC79, GPR132, ZNF75D, ALDH3A2, PRPF31, NIPA2, PAIP2, ZKSCAN8,
ATF5, SPSB3, DCAKD, ORMDL1, MEPCE, RUSF1, UTP25, ZFAND2A, PSMD8, MTERF2, RUMY1, TRIM52, SLC25A21, ECD, CSF1, CATSPERG, HARS2, FRRS1, ELAC2, MIER3, ZNF426, CC2D1A, USP19, ZNF329, CHCHD7,
CALR3, HTATIP2, IFITM1, THOP1, CPNE1, VPS53, CDK10, YY1AP1, ASF1B, RPAP1, PARVB, SENP5, CASP6, CYRIB, MFGE8, ATF7IP, TMEM135, BUD13, KBTBD3, MIX23, RANBP10, CAPRIN1, EIF2D, RPA2, MISO1,
ZFP30, WASHC2A, SRD5A3, SIRT6, EP400, HMG20A, MEGF9, RIBC2, SOHLH2, RUFY2, DCAF8, RPE, MECP2, SCYL1, RAD51AP1, MKS1, ACTG1, HHAT, NAT9, CTSA, KLF7, SYNJ2, DRC4, NBPF1, CDK19,
COMMD8, CIAPIN1, DNAAF10, SELENOS, DMXL1, MAPK6, PPP3CA, NOTCH2, STXBP2, NUP155, CC2D2B, FXN, SPAST, THUMPD1, RFFL, WASHC5, CEBPG, MKLN1, FBXW8, SFSWAP, CD3D, ATG4A, IRF2BPL, MCRS1, MED7,
GATD1, ZNF773, TNFRSF1A, C5orf63, BTD, STK17B, TOB2, VGLL4, SMAD5, SLC26A6, PITHD1, LRRC75A, TMEM38A, POGLUT3, BUB3, PIGH, MIF4GD, INO80C, SLC25A17, EIF3D, DDX52, IFT81, UBA52, CFAP70, TRIM9,
UBA6, ADNP2, MDH2, IP6K2, HERC1, ZNF148, MAST4, PET117, PRKRIP1, TNFSF9, TMEM168, BBC3, KLHDC2, AKAP7, UBIAD1, DNTTIP2, FAABTP, EPN1, SFT2D3, TOMM22, SSB, MAK16, DOHH, ACACB, VPS35L,
CGGBP1, CNOT12, CA5B, ZNF219, SAMM50, IL5RA, C4orf33, CCDC87, PSPC1, TRIM33, USP34, WDR5, SPRING, PARD6B, PPCDC, UBE2H, KAT6B, GLE1, C16orf95, UBE2G2, CHPT1, TTC38, CUEDC2, ARF4, XRCC4,
GK, BLMH, ZNF234, IKZF3, AGPAT4, BLOC1S6, STX6, SPRYD7, ATOSB, PAG1, CDPF1, CDKL1, GPX7, ZNF230, PPIB, NPRL3, SPA17, HNRNPAB, DYNLT2, DDX60L, SS18L2, NADK2, PARP10, ZNF524, SIAH2,
GTF2H4, SPATA17, BABAM2, ZNF689, AGPAT1, ZSCAN30, LCA5L, UHMK1, ARPC1B, MPV17, TSTD1, EMP3, EXOC5, LDLRAD4, STX16, PEX5, EIF4EBP2, TRIB2, SLC50A1, PHF3, INO80B, GLTP, RNF113A, GNL1, SPATA20,
RAB11FIP3, RBM38, MYLK3, RPS11, FANK1, WDR76, APBB1, RNF170, RAB27A, ISOC2, MRPS12, ABHD8, NUDT1, SPTA1, MCCC2, RNF24, ATP5PD, PSENEN, MARK2, CUX1, N4BP2, PHKG2, MAST2, PDCD5, BRSK2,
EEIG1, PEX12, DROSHA, PARP9, FADD, ERCC4, DAXX, TUBA1C, PUS10, ANKRD10, DNASE1L1, CHD2, FGD4, RNF7, SKIC3, GBA1, FAM221A, DDX3X, ZBTB44, MBIP, PPP2R2D, BBIP1, DEXI, EIF1AX, DENR,
PTDSS1, TLE5, CIDEB, EIF4G1, RRP12, WDR46, SSBP2, ERH, CEP295, GSTO2, FTSJ3, ARHGEF19, PIAS4, SOCS4, STK38, PDZD2, LRTOMT, ZCCHC8, LNPK, ZNF528, R3HDM1, SNAPIN, CEP192, CENPT, RSL1D1,
TRIAP1, FBXO31, DNAJB5, RNASEK-C17orf49, DGCR2, LIMA1, MLXIP, ZBTB26, MTIF2, CHCHD3, CSRNP1, BUD23, CSTF3, MIIP, CFAP99, ZNF185, CASK, GTF3C5, VPS26B, NSMCE1, ZRANB2, YIPF6, ARPC4-TTLL3, POLR1D, ZNF7,
NFYC, WDR55, ATP5PB, ZNF318, DDX19B, MRPL13, HSPD1, FMN1, CSE1L, CASP3, RAB5C, PPP2R3B, UBE2D4, PSMD5, ELMO2, RPL28, PLSCR1, WBP2NL, FKBP11, MRPL40, ZNF431, GRAMD2B, BANP, SLC29A2, MBTD1,
CDC16, GABRB3, ATP5MF, ZNF449, ZCRB1, CCNK, TOP2B, NLK, SAXO2, CCDC9, TRIM13, MIPEP, IL7, HDAC7, SVIP, TFRC, MAP3K5, TIMM8B, GAB2, UFL1, ENTPD7, ZNF311, TECR, ZNF568, TNFAIP8,
PJVK, FANCB, SSNA1, PRICKLE4, ARRB1, RESF1, TMEM164, MRE11, AHSA1, SMIM14, IMPA2, FURIN, CDC37, TARS2, MED25, GET3, EIF3G, GSDMA, GPATCH8, PRR3, TSGA10, MGMT, PPP2R5D, SCFD1, BAP1,
RBKS, ZNF317, RGCC, PUF60, P2RX4, KLHL18, COMT, PIGV, GTPBP3, IGF2R, NFKBIZ, FUT8, CAMLG, CCDC83, KBTBD6, CCDC91, SIL1, BLVRA, CDIPT, ATXN2L, FAN1, SMPD4, AMPD3, TADA1, SPIN2B,
USP24, DDB1, PTTG1, SSR3, CHMP6, C1orf198, SLC75A1, MCM3AP, PSMA7, SECISBP2L, CLN6, XPO1, IARS1, RPSA, SPRED2, METTL25, ELP2, HMGN3, CWC27, TRPC4AP, PFDN6, TRIM68, ADCK5, TNFRSF10B, ARHGDIA,
CEP43, ZBTB9, ZNF593, DDX54, UBOX5, ERICH6, AKAP13, SLC30A6, PLA2G6, EXOSC5, IFT74, LMAN2L, GNA12, NABP2, RCCD1, RPS20, ZMYND11, WWC3, FAM133B, HMGB2, PLEKHA8, ATG3, CENPK, WDR6, NCBP1,
IDH3A, KLF13, TRMT10B, PIGA, IL15RA, RHBDF2, USP20, ZNF569, SNRPF, HDDC3, RREB1, CBR1, CEP250, AP1AR, SKIL, RTL8A, EFCAB7, PPP2R1B, NSA2, TET3, CACNB3, VPS26C, ZNF254, MAPK14, MRPL21,
PDCD6IP, BLOC1S1, PSMB7, LUC7L, SCLT1, PPP1R35, PIK3C3, KDM3A, GTF2H5, DHX30, NUP214, C1orf122, RASA2, FNBP1L, CHIC2, WDR45B, ACAD9, EIF4ENIF1, ZBTB49, ARFGAP1, C8G, JMJD1C, PPP1R3B, SOX6, FHL2,
RAD9A, CEP55, PXK, TMEM183A, CETN2, ARL6IP6, SNTA1, MARCHF2, CEP78, DCAF6, KRABD4, GNAI3, NOP56, RRP7A, LZTR1, IFT172, UNC93B1, FBXL4, DUS4L, RAB5B, AAMP, XKR9, ALKBH3, RNF213, DNAH14,
EXOSC3, AIMP2, RPP30, MRPS10, MTIF3, LZTFL1, CAPZA1, MRPS2, RAB10, SERINC5, TXNDC12, TMCO6, MEN1, TMBIM6, STK10, DENND1A, C19orf53, SYMPK, NDUFC1, MR1, TPPP, CYB5R5, SMARCAL1, RABEP2, NFIA,
RB1, ZNF432, SPN, PSMA8, KDM4D, SRPK1, EXD1, MICOS10-NBL1, YWHAB, HIP1, ZNF691, ZDHHC24, FANCC, ATP6V1B2, B4GALT3, NUFIP1, ZNF606, DCTN6, HERC3, DNAJA1, PEX11B, NDUFAB1, OTUD5, HSPA9, SLC9A8,
FOXRED2, SLC6A6, ERMAP, CMPK2, TDRD3, PHF20L1, TCEA1, NRL, VCF2, ACYP2, TENT2, SLC1A5, ATP6AP1, TBC1D5, LIPT2, FRMD8, TXNDC5, GNAS, MRPL2, DNA2, DALRD3, SSBP3, ASTE1, DMAC2L, LYSMD1,
PDZD11, SDCCAG8, ZNF721, UBE2D3, CABIN1, RAB3A, RAB6B, MOB4, RPS2, MAP4K5, KIAA1191, MAP3K20, PAFAH1B1, CEP68, KDM2B, KLHL9, CCDC150, DOCK11, COPB2, CCDC47, DEPDC1B, C8orf44, NLRX1, SLC7A7, UBR5,
SIRT2, FOXN3, SP140L, MANF, BOLA1, NTAQ1, SLC39A9, PRDX5, GRHPR, SAT2, CNST, ZNF518A, TRAPPC2, XBP1, COX20, SERAC1, S100A11, ZNF226, CEP63, HMGB3, HSPA2, RPL41, DST, MT-CO1, PIGBOS1,
RGL4, SHOC2, FANCM, CAMK1D, FLNA, LRRC14, ZFPM1, SMOX, PCNP, ORC1, PSMD12, MTREX, ATP1B3, ADD1, FDPS, GAS2L1, CDAN1, FAM168B, CHLSN, TMEM63A, TMEM106C, TBCD, SLC25A26, ZDHHC17, PXT1,
TPP1, PCYT2, CHMP3, ME2, RBM19, HSP90AA1, BRME1, EFCAB14, TRMT44, EIF3L, CPLANE1, CDCA7L, SLC9A6, SLC38A2, LRRC58, WIPF1, TMED1, PRPSAP1, SACK1A, DPP3, NAPA, SESN1, ANGEL1, ZNF394, H2BC14,
RUFY1, SERINC4, RIOX1, PSMA1, TRAPPC14, MSRB2, TOP3B, SLC23A1, MEF2B, TTC21B, YBEY, PLA2G4B, NSD3, KHNYN, ATP5IF1, INIP, ZNF207, NT5C, MORF4L1, CNIH1, E2F4, CLN3, NDUFC2, IKZF5, SMC1A,
ATP13A1, CDK11B, PRKDC, AFMID, TSNAX-DISC1, ZNF224, PYCR3, KANSL1, ZC2HC1C, HEXIM2, TRPT1, GAPVD1, MICU2, MYO19, PSEN1, TMEM97, B9D2, NOCT, ATG4D, OSBP2, TKT, RPS6KA1, FRA10AC1, IRF1, DNAL1,
RBM26, EVI5L, SEPSECS, COX7A2L, ASPSCR1, ZNF428, TAF4B, CLK2, ZSCAN2, TPI1, INTS14, SERPINE2, ACKR2, GALK2, CYREN, LTBP4, SELENOH, ECH1, MACO1, RPL24, LARS1, FBXO7, TOB1, HDAC3, YIPF4,
MCM7, MGRN1, KDM4A, ATP5F1C, JRK, LIN7C, XRN2, PI4K2A, ABCA7, ZNF669, ZNF135, LYPLAL1, SRSF7, RHOB, CERS2, DIABLO, LATS2, ZFP36L2, NF2, NEMP1, TCTN2, TMEM39B, GNA15, GEMIN8, PBX1,
SHOX2, FOXJ2, ZNF506, IL1RAP, CDC42SE2, ZNF287, NKD1, RNF40, CARHSP1, KAT8, USP4, PRAF2, FOXJ3, CEP162, NAIF1, HSPE1-MOB4, CHCT1, PLAAT3, HLA-DMA, HMGCL, RPRD1A, SDF2, ZNF417, PSMG2, SUSD6,
EPHX2, WRAP53, TENT4B, RAD23B, G6PC3, TMEM161B, ZFYVE26, GRINA, SEC61B, ANAPC4, WDR19, NFYB, VCPKMT, TMEM259, ZNF771, SRGAP3, ZC3H12A, RAB5A, OGFOD2, RSRC2, RNASET2, PEDS1, ST18, NAGK, LIMK2,
ZNF761, CAMK2D, SLC25A16, PPP6R2, UROD, ELP3, COMMD10, HHEX, SACK1D, AEN, GPHRA, NAE1, MKNK2, SAP30, ZNF696, CCDC15, ZMYND12, ACAT1, GTF3C6, RPL34, RMND5B, TXNL4A, PRPF38B, LTV1, H2BC15,
EARS2, S100A10, RAP1B, RPS8, PKD2L2, ADGRA3, KLHL27, NOD1, VPS13B, CKS2, ARPC5L, RPL13A, LCA5, MECR, TRIM56, TBC1D17, CHMP2A, ZSCAN16, ERCC6L2, SLC35F5, STAT3, DPH1, TM9SF3, RBM12, NUP43,
POGLUT2, NOL7, CENPH, FBXW7, NDUFB3, SUV39H1, UBR1, KATNIP, HJURP, RHCE, ZNF169, FOXO3, NAPRT, NDUFB9, NUP85, NPIPB2, SLC7A11, ING5, NUMA1, C11orf71, DENND3, APPL1, RTN3, ZBTB20, STMP1,
ANAPC5, MTPN, GINS1, ARMC10, AK7, EXT2, ZNF91, DTYMK, C2orf42, RNFT2, SMAD2, PDIA4, YBX3, TSR3, BORCS7, GNPTAB, HINT2, YIF1B, PLSCR3, UBE2V2, TMEM65, MMAB, TRAF1, ZBED4, EME1,
INO80B-WBP1, UNG, DAG1, ARB2A, CENPBD1P, DNM1L, UBR7, TMEM179B, LEPR, WFS1, CROT, MMD, EIF2B3, PRKACA, ABHD2, RMDN3, INTS13, UTP18, PHOSPHO2, CASZ1, HAPSTR1, AIDA, THEM6, NDUFA5, CDC42EP4,
NCKAP5L, KDM1A, PURA, SLC14A1, THRAP3, ZNF324, HMOX2, GLG1, SLTM, RNF168, OPLAH, TRAPPC13, BACH1, IRAK3, THAP5, EOLA1, NYAP1, ALG10, ZNF611, ZNF34, NSUN3, N4BP1, COX5B, FGF9, POT1,
NSRP1, FTH1, GEMIN5, TAB3, EIF2B1, ZZZ3, HUS1, DACT3, ZSWIM8, COX4I1, PCED1A, DCK, VASP, ACP1, UGDH, TEFM, CHMP1B, RHOF, CCAR2, ARPC3, CHCHD1, BIRC3, DTWD1, SRGAP2, FUBP1,
YWHAH, ZFAND4, ZNF724, LIPT1, NEK11, ESYT2, INKA2, RPS10, RAD52, AKIRIN1, SOX7, MARCHF8, CAPS2, TP53BP1, ZNF286A, PARP8, PNO1, C1orf162, CREBBP, RHOBTB3, PCYOX1, SNAPC2, ECSIT, PRRT2, ZCCHC2,
PPP2R5B, ZNF345, DCLRE1B, ZNF146, WRNIP1, KPNA3, RABL2B, MEX3C, CYTH1, LEMD2, POU6F1, NEK7, DRG1, ZNF782, SARS2, GMEB1, RNF26, LDHA, CDH24, P4HB, MRPL10, AKT2, GALNT7, TXNIP, PPWD1,
NAGA, SLIRP-OT1, FNDC3A, RRP8, HADHB, WASF2, CYTL1, PCM1, ADHFE1, DENND2D, SLC71A1, TTC17, DMGDH, THAP12, LOC645967, ORAI1, SREK1IP1, AIP, RNF34, GPBP1, CHUK, EPAS1, FILIP1L, AKT1S1, UBE2M,
AGBL2, FECH, CNTLN, SLK, ZNF136, RPL36A, CYB5R3, TAGLN2, IRF2, CORO7, PIEZO1, COX7A2, SMUG1, ALKBH6, NOP53, VPS72, HS1BP3, DDIT4, PPM1G, GAGE13, CKAP5, GPAT3, TXLNG, OCIAD1, TSC22D3,
KIF4A, WTAP, COPB1, SAMD4B, LGALS3, TLE4, TMED8, TAB2, PLA2G15, DENND4C, E2F1, TRMT5, RIF1, UBC, SPCS1, NUDT22, NGLY1, CHURC1, APH1B, RAF1, IFRD2, SMARCB1, CCS, CSKMT, EAF1,
DDX19A, TMEM214, NOP9, ZMYM4, H2AZ2, CHCHD6, ARPP19, UBE2J2, GART, MBD6, ZFYVE1, KDM8, BRAP, FRAT1, CSNK1G3, PELI1, KMT2E, ATP11A, SETX, MYDGF, TRIM39, PDIA3, LEPROT, IBTK, WDR31,
RAD21, OXR1, KMT5B, ENO3, CEP57L1, NRBP1, NSL1, LIG4, RAB3IL1, TEAD1, TMEM106A, LUC7L3, FGFR1OP2, EXOG, STOML2, DCAF16, RGS5, MFSD11, GEMIN6, FOXRED1, ITPRIP, TOP6BL, ARFGEF2, HYAL3, GSDMD,
FAM234A, MVK, PIM2, RLIG1, C8orf88, LARP4, NUCKS1, PPP3CC, SLC2A4RG, ZNF484, PUDP, CACNA2D4, EMC10, CHAMP1, HBD, ANKLE1, MESD, ARHGAP33, ZNF562, HIBADH, SNTB1, PAK1, TRIM23, FAM76B, SPTBN4,
MED12, CENATAC, RASSF7, PMPCA, NUDCD1, TCTA, MMS22L, EZH1, TENT4A, MON1B, AP3S2, HBP1, LZTS2, SUCLG2, WDR25, GON4L, VRK1, C19orf38, SSR4, DDX5, UBE2C, MARCHF3, MED22, RSPH3, PTBP1,
ZNF117, FAM228B, TMEM62, CAP1, UPF3A, MBLAC2, TTI1, TMEM127, METTL6, ZNF543, SETD3, EIF4A2, UBXN6, ERFE, KLF3, ORC2, C14orf93, MICU1, UNC45A, HM13, ANKRD27, ELMO1, TMED2, SVBP, POM121,
MIDN, HPS4, GSE1, SLC12A6, EFL1, ETV6, MATCAP2, RAB21, GEMIN7, TMEM230, IST1, ARL13B, SNRPD3, SAP18, TPST2, DIDO1, SCAI, EIF5, RTRAF, SEC13, STRADA, ZNF326, PPP1R42, DYNLL2, SH2B3,
APTX, TGOLN2, DYNC2H1, URB2, ZNF566, ZBTB11, SSC4D, SNX15, SNX1, PDHA1, ACVR1B, SLC25A23, TYW1B, LRPAP1, BRF2, CEP85, TOP2A, ZSCAN18, TMEM160, WDR74, PIGU, SURF4, SNRPG, NOM1, NDUFA11,
RMP64, KIDINS220, SYK, ENO1, TATDN1, LENG1, AP2M1, SPINK6, ABHD6, BRMS1, MAIP1, ZBTB4, EIF4E, ACSL6, ELOC, FSD1L, SDHA, CCDC171, SMPD3, ZNF710, TRAPPC4, DNAJA2, PROSER1, CLPX, RBBP9,
RELL2, CDC42SE1, GPATCH2L, NABP1, HOMER2, ZAR1L, BAZ1A, KCTD20, PMAIP1, OSBPL11, MAP3K12, PRRT3, VMA12, MTDH, MTA2, MAPKAP1, ADPRH, LSM1, NEMP2, MRPL53, BIRC2, LZTS3, RASSF4, SEC22C, RBM18,
NAT14, C11orf24, HOOK3, SRSF5, CUL4A, CXXC1, MLST8, METAP1D, LUC7L2, FMR1, SAXO1, NKAIN4, FAM20B, ZNF638, AP3D1, CNTD1, SMIM30, RAD54L, PIGO, PBX2, SLC12A7, PHF10, HEBP1, LUZP1, ZNF202,
CREBZF, IFT22, PRDM15, FKBP1A, SMG9, HCFC1R1, RDH10, ERV3-1, SELENBP1, UFM1, PRDM1, CYLD, ZNF778, FTL, MAPKBP1, VSIR, MRPL48, ERO1B, ARL5C, ANKS3, HMGN1, GPD2, BRCA1, CSTF1, ZNF852,
SMYD5, BCAP29, ARPC1A, EFCAB13, CCDC186, CNOT6, ZBTB16, PRELID3A, QTMAN, TSPYL2, UBE2I, MYL6B, C11orf91, PNRC2, SPPL3, KDM4C, NHP2, COPS7A, H2AC11, MUL1, GLCE, ID1, DHRS4, TRPM1, FBXO21,
FAM229B, GDE1, RBIS, RPL29, DPY19L2, NCKIPSD, RICTOR, ZMIZ2, ADAMTS6, CRY2, CCDC112, ZNF321P, DAPK3, DDX39B, MRNIP, SPG7, ZNF354B, VAMP1, PDHX, SLC2A11, GPHRB, RP2, CINP, NAP1L1, RC3H1,
CASC3, SNX13, SLC38A6, RNF157, GINS4, ZNF622, ZC3H8, CCNB1, IL6ST, DICER1, CIC, SPATA33, MEGF8, ADRM1, ACTR3, SNRPC, ATP10D, LAMP1, FUBP3, NSMCE2, TRMT10C, KPNA5, CCDC148, TATDN2, ZCCHC3,
H1-10, WDR83OS, GATC, ZNF2, ZNF354A, COPS8, DMAC2, TMEM161A, POLR3H, TRIM58, ZNF875, TSPAN5, BRF1, ATP6AP2, CTXN1, TBCCD1, ZKSCAN1, RHNO1, PTGR2, MRPL51, C12orf57, WDR83, KLHL20, JSRP1, RABGAP1L,
AFF4, BICD1, MRI1, PFAS, KANK3, DRAM2, C8orf33, ACY1, NUBP2, TNK2, ZNF81, PKIG, PEX2, APOBEC3G, TIGAR, PPP3R1, METTL26, HMGB1, DBR1, ARFIP1, TSC22D4, CDK6, CCDC28A-AS1, ATP5F1B, R3HDM2,
SCRIB, DDX51, SLC39A7, FBXO38, PNKD, YTHDF1, COPA, GLIPR2, HDAC4, ZBTB3, MFSD8, AQR, HNRNPF, ZBTB1, ARVCF, SLC71A2, CSRP1, CHD8, TAL1, TRAIP, PNCK, DCUN1D1, TRAPPC3, PDF, PSMD13,
CDK17, NEDD4, CEP20, UPF3B, WWP2, EEF2KMT, C12orf43, WDR18, THAP3, PHC1, COPS7B, SLC2A4, ARGLU1, TCTN3, PSMD10, ZNF699, HAUS5, ESCO2, C19orf44, TACO1, FAM241A, AP5Z1, PPEF1, ANKRD42, RSPH1,
VPS13D, ATG9A, MANSC1, USP36, YPEL5, ZNF765, DCAF5, ABHD18, SRSF4, C17orf75, DPH2, SRSF6, CYTH2, RPL22L1, PIKFYVE, KLF6, PLEKHF1, PACRGL, GTF3C3, KNSTRN, SZT2, ID2, TTC9, TRAF7, MAPKAPK3,
GLRX3, METTL18, ERI1, ALYREF, BORCS7-ASMT, CIAO3, RNPS1, ZGPAT, DNAJC27, RNF130, MAP2K1, NATD1, NUTM1, SEPTIN1, PSME1, TMEM129, ZNF790, VPS16, SPRYD3, DNAJC5, MIGA2, RPTOR, IFT88, SREBF1, RPS19,
MRPL3, MIOS, RC3H2, NUDT16L1, IPO8, DGUOK, SOCS2, COPS3, MTBP, MYORG, HDAC10, MISFA, LMO4, CLP1, ABHD5, CTSD, MRPL19, POLB, SMIM19, LYPD5, RSBN1L, SUPT5H, DHX38, ATG12, ITGA6
